Compound: PD230723
Species: Homo sapiens
Database: Probes & Drugs

Targets (4):
- AMPC: biochemical pActivity 6.2
- CYP1A2 (cytochrome P450 family 1 subfamily A member 2): biochemical pActivity 6.55
- CYP2C19 (cytochrome P450 family 2 subfamily C member 19): biochemical pActivity 4.95
- CYP2C9 (cytochrome P450 family 2 subfamily C member 9): biochemical pActivity 5.85
